iModulon: Protocatechuate iModulon
Species: Pseudomonas syringae pv. tomato DC3000
Database: iModulonDB, dataset modulome
Function: Benzoate degradation: pcaBCGHK
Category: Metabolism
Method: independent component analysis of an RNA expression compendium
Expression variance explained: 0.14%

Member genes:
- PSPTO_RS11325: DUF1534 domain-containing protein
- pcaH (PSPTO_2338): protocatechuate 3,4-dioxygenase subunit beta [Secondary metabolites biosynthesis, transport, and catabolism]
- pcaG (PSPTO_2339): protocatechuate 3,4-dioxygenase subunit alpha [Secondary metabolites biosynthesis, transport, and catabolism]
- pcaK (PSPTO_2340): MFS transporter [Amino acid transport and metabolism]
- pcaB (PSPTO_2341): 3-carboxy-cis,cis-muconate cycloisomerase [Nucleotide transport and metabolism]
- pcaC (PSPTO_2342): 4-carboxymuconolactone decarboxylase [Function unknown]
- PSPTO_RS12165: DUF1534 domain-containing protein
- PSPTO_2407: NADPH-dependent F420 reductase [Function unknown]
- PSPTO_RS18225: hypothetical protein
- PSPTO_RS19265: hypothetical protein
- PSPTO_3934: tail fiber assembly protein
- PSPTO_RS21610: DUF1534 domain-containing protein
- PSPTO_RS24375: IS5/IS1182 family transposase [Replication, recombination and repair]
